# epinephrine

Organism: Homo sapiens
Source: Harmonizome dataset GeneRIF Biological Term Annotations
Set type: biological term
Association: gene-biological term associations from literature-supported statements describing functions of genes
Measurement: association by literature curation

Genes (26):
- ADCYAP1 (adenylate cyclase activating polypeptide 1)
- ADRA2A (adrenoceptor alpha 2A)
- ADRB2 (adrenoceptor beta 2)
- AQP3 (aquaporin 3 (Gill blood group))
- BCAM (basal cell adhesion molecule (Lutheran blood group))
- BMP2 (bone morphogenetic protein 2)
- CD40LG (CD40 ligand)
- CYP2C19 (cytochrome P450 family 2 subfamily C member 19)
- ERBB2 (erb-b2 receptor tyrosine kinase 2)
- F2RL3 (F2R like thrombin or trypsin receptor 3)
- GCH1 (GTP cyclohydrolase 1)
- GNB3 (G protein subunit beta 3)
- ICAM1 (intercellular adhesion molecule 1)
- IL1B (interleukin 1 beta)
- IL1RN (interleukin 1 receptor antagonist)
- IL6 (interleukin 6)
- INS (insulin)
- KCNH2 (potassium voltage-gated channel subfamily H member 2)
- KCNQ1 (potassium voltage-gated channel subfamily Q member 1)
- LPIN1 (lipin 1)
- NPY (neuropeptide Y)
- P2RX1 (purinergic receptor P2X 1)
- PTK2 (protein tyrosine kinase 2)
- REN (renin)
- SCN5A (sodium voltage-gated channel alpha subunit 5)
- VEGFA (vascular endothelial growth factor A)
